Organism: Homo sapiens
Source: miEAA, GO Annotations indirect mature

microRNAs (4):
- hsa-miR-122-5p
- hsa-miR-335-5p
- hsa-miR-647
- hsa-miR-877-3p

microRNA set: SA node cell to atrial cardiac muscle cell communication (GO:0086070)
